Organism: Homo sapiens
Source: GenCC gene-disease validity submissions

Genes (1):
- HS3ST6 (heparan sulfate-glucosamine 3-sulfotransferase 6): limited (autosomal dominant, PanelApp Australia) PMID:33508266

Disease: angioedema, hereditary, 8
Identifier: MONDO:0030298
